Organism: Homo sapiens
Source: Harmonizome dataset GO Molecular Function Annotations 2025
Set type: molecular function
Association: gene-molecular function associations from curated gene annotations
Measurement: association by literature curation

Genes (10):
MINPP1 INPP5D INPP5J INPP5K INPP5A INPP4A INPPL1 INPP4B INPP1 INPP5E

Set: inositol trisphosphate phosphatase activity
Catalysis of the reaction: myo-inositol trisphosphate + H2O = myo-inositol bisphosphate + phosphate. (Gene Ontology, GO_0046030)
Link: http://amigo.geneontology.org/amigo/term/GO:0046030
